Organism: Schizosaccharomyces pombe
Source: Gene Ontology annotations
Aspect: molecular function
Evidence codes: IDA direct assay

Genes annotated directly (2):
- nup85 (nucleoporin Nup85): enables, IDA PMID:22431512
- dcr1 (dicer): enables, IDA PMID:22431512

GO term: euchromatin binding
Binding to euchromatin, a dispersed and relatively uncompacted form of chromatin.
Identifier: GO:1990188
Parent terms: is a chromatin binding
